# BL3169 (ESPL1)

Organism: Homo sapiens
Source: Harmonizome dataset NURSA Protein Complexes
Set type: protein complex
Association: protein-protein complex associations by identification of protein in complex recovered using IP-MS
Measurement: protein complex by immuno-precipitation followed by mass spectrometry

Genes (112):
PCBP2, AIP, PHGDH, EEF1B2, TUBA3E, NDRG1, FEN1, USP49, EEF1G, RBBP7, HSPA6, GCC1, LOC100128105, SAR1A, RUVBL2, VIM, BAG6, RPA1, SEPTIN9, HSPA1B, PDE10A, RPL11, HSPB1, TLNRD1, ZBTB37,
TRIM28, PARP1, GPC4, PTBP1, EIF4A2, CCT4, PRPF31, ACTB, CLTC, VAV1, YWHAG, TUBA1C, RUVBL1, HSPA1A, HNRNPU, TUBB6, SMARCE1, DDX46, RAD50, UBQLN1, GATAD2B, HSP90AB1, HSPA5, GET4, RSF1,
RFC3, ANLN, TFG, WRNIP1, SYNE1, OK/SW-CL.58, NEFL, ACAN, NIPBL, TNIP1, MAP4K4, SFPQ, TRIM21, HSPA8, UBA52, RPS3, RPL10A, ESPL1, DDX19A, LARS1, TBL1XR1, DDX17, TRARG1, TUBB2A, JARID2,
TARDBP, IQGAP1, HNRNPK, EEF1A1, HLTF, METTL13, DCAF11, TRIP13, KHSRP, HSD17B4, EEF1A2, HSP90AA1, FLNA, RPS14, CCT8, NUMA1, EPRS1, DDX3Y, EEF1D, GTF2I, DCD, TUBB, DDX39A, AHNAK2, UBC,
LMNA, DSG1, HSPA2, TUBB4B, DSP, ATP6V1A, COPZ1, GCN1, TBC1D9, CPD, WEE1, SEPTIN7
